OLA1P2 (OLA1 pseudogene 2)
Homo sapiens, LncTarD

Negatively regulated targets (1):
- STAT3 (signal transducer and activator of transcription 3): Cancer, interact with protein, tumor-suppressive function(-); PMID 26898989
